PCOLCE (Homo sapiens): relations recorded in MSigDB transcription factor motif sets

PCOLCE has its expression controlled by EGR1; EGR2; EGR3; GATA1; MAZ; SP1; STAT5A; STAT5B; ZBTB18.